organelle localization (GO:0051640)
Mus musculus, miEAA, GO Annotations indirect mature

microRNAs (2):
- mmu-let-7b-5p
- mmu-miR-19b-3p
